Organism: Homo sapiens
Source: Harmonizome dataset GO Biological Process Annotations 2025
Set type: biological process
Association: gene-biological process associations from curated gene annotations
Measurement: association by literature curation

Genes (9):
- NMT2 (N-myristoyltransferase 2)
- GRK4 (G protein-coupled receptor kinase 4)
- NMT1 (N-myristoyltransferase 1)
- GNAT1 (G protein subunit alpha transducin 1)
- GUCY2D (guanylate cyclase 2D, retinal)
- GRK7 (G protein-coupled receptor kinase 7)
- GRK1 (G protein-coupled receptor kinase 1)
- CAMKMT (calmodulin-lysine N-methyltransferase)
- GUCY2F (guanylate cyclase 2F, retinal)

Gene list: regulation of opsin-mediated signaling pathway
Link: http://amigo.geneontology.org/amigo/term/GO:0022400
